Relations of Homo sapiens TRMT2A in curated interaction databases, through Pathway Commons

TRMT2A interacts with ACOT9 (IntAct/BioGRID) [PMID 28514442, 33961781]; AIMP2 (IntAct/BioGRID) [PMID 21900206]; ANKHD1 (IntAct/BioGRID) [PMID 28514442, 33961781]; ANKRD17 (IntAct/BioGRID) [PMID 28514442, 33961781]; ANKRD28 (IntAct/BioGRID) [PMID 28514442, 33961781]; ANKRD44 (IntAct/BioGRID) [PMID 28514442, 33961781]; ANKRD52 (IntAct/BioGRID) [PMID 28514442, 33961781]; ANXA7 (IntAct/BioGRID) [PMID 21900206]; APP (BioGRID) [PMID 21244100, 21832049]; APPBP2 (IntAct/BioGRID) [PMID 32296183]; ASAH1 (IntAct/BioGRID) [PMID 28514442]; ATP1B1 (IntAct/BioGRID) [PMID 21900206]; BCAR1 (BioGRID) [PMID 33001583]; BLK (BioGRID) [PMID 36736316]; BRD1 (BioGRID) [PMID 31753913]; BTLA (BioGRID) [PMID 33961781]; C9orf78 (BioGRID) [PMID 35241646]; CA6 (BioGRID) [PMID 33961781]; CCNF (BioGRID) [PMID 33729478, 36114006]; CD79A (BioGRID) [PMID 33961781]; CDK4 (IntAct/BioGRID) [PMID 21900206]; CDKN1A (IntAct/BioGRID) [PMID 21900206]; CHCHD4 (BioGRID) [PMID 33961781]; CIC (BioGRID) [PMID 29844126]; CLEC11A (BioGRID) [PMID 33961781].
TRMT2A interacts with CLEC16A (BioGRID) [PMID 36538041]; CREB3 (BioGRID) [PMID 33961781]; CUL3 (BioGRID) [PMID 35563538]; DCAF11 (BioGRID) [PMID 33961781]; DCAF5 (BioGRID) [PMID 33961781]; DCP2 (BioGRID) [PMID 24778252]; DDRGK1 (BioGRID) [PMID 32807901]; DHX32 (BioGRID) [PMID 33961781]; DHX34 (BioGRID) [PMID 22939629]; DICER1 (IntAct/BioGRID) [PMID 28514442, 33961781]; DMAC2L (IntAct/BioGRID) [PMID 28514442, 33961781]; DMD (BioGRID) [PMID 33961781]; DMWD (IntAct/BioGRID) [PMID 19615732]; DNAJA2 (BioGRID) [PMID 33961781]; EFHC1 (BioGRID) [PMID 33961781]; EGFR (BioGRID) [PMID 24797263]; EPHA7 (BioGRID) [PMID 33961781]; EPHA8 (BioGRID) [PMID 33961781]; EPHB2 (IntAct/BioGRID) [PMID 35384245]; ERBIN (IntAct/BioGRID) [PMID 28514442, 33961781]; EXOC3 (BioGRID) [PMID 26344197]; FAM174A (BioGRID) [PMID 33961781]; FBXO32 (BioGRID) [PMID 33462405]; FEZ2 (IntAct/BioGRID) [PMID 28514442, 33961781]; FKBP5 (BioGRID) [PMID 35271311].
TRMT2A interacts with FMOD (BioGRID) [PMID 33961781]; FOXH1 (IntAct/BioGRID) [PMID 25609649]; FOXL1 (IntAct/BioGRID) [PMID 25609649]; FOXL2 (IntAct/BioGRID) [PMID 25609649]; FOXS1 (IntAct/BioGRID) [PMID 25609649]; GADD45A (BioGRID) [PMID 33961781]; GADD45G (IntAct/BioGRID) [PMID 21900206]; HECTD1 (BioGRID) [PMID 33711283]; HECW2 (BioGRID) [PMID 24163370]; HERC2 (BioGRID) [PMID 25476789]; IDS (BioGRID) [PMID 33961781]; IL12RB1 (BioGRID) [PMID 33961781]; IRAK1 (BioGRID) [PMID 24981860]; IRF1 (BioGRID) [PMID 21903422]; IRF7 (IntAct/BioGRID) [PMID 21903422]; ISLR (BioGRID) [PMID 33961781]; JUN (IntAct) [PMID 25609649]; KCTD17 (BioGRID) [PMID 33961781]; KLK1 (BioGRID) [PMID 33961781]; LAMP3 (BioGRID) [PMID 33961781]; LOXL3 (BioGRID) [PMID 33961781]; LTN1 (BioGRID) [PMID 29540532]; MAGEA9 (BioGRID) [PMID 33961781]; MAGEA9B (BioGRID) [PMID 33961781]; MAPK6 (IntAct) [PMID 29426014].
TRMT2A interacts with MCC (IntAct/BioGRID) [PMID 32296183]; MELTF (BioGRID) [PMID 33961781]; MEOX2 (BioGRID) [PMID 32296183]; MESD (IntAct/BioGRID) [PMID 32296183]; MLST8 (BioGRID) [PMID 33961781]; MMS19 (BioGRID) [PMID 22678362]; MOV10 (BioGRID) [PMID 22658674]; MYC (BioGRID) [PMID 35013218, 36424410]; MYCN (BioGRID) [PMID 35013218]; OIT3 (BioGRID) [PMID 33961781]; PASK (IntAct/BioGRID) [PMID 24778252, 28514442, 33961781]; PBK (IntAct/BioGRID) [PMID 28514442, 33961781]; PDGFRA (BioGRID) [PMID 33961781]; PICK1 (IntAct/BioGRID) [PMID 32296183]; PIK3R3 (IntAct/BioGRID) [PMID 21900206]; PIN1 (IntAct/BioGRID) [PMID 21900206]; PLEKHA4 (BioGRID) [PMID 31091453]; PPP2R2D (IntAct/BioGRID) [PMID 28514442]; PPP6C (BioGRID) [PMID 33961781]; PPP6R1 (IntAct/BioGRID) [PMID 28514442, 33961781]; PPP6R2 (IntAct/BioGRID) [PMID 28514442, 33961781]; PPP6R3 (IntAct/BioGRID) [PMID 28514442, 33961781]; PRMT7 (IntAct/BioGRID) [PMID 28514442]; PTCH1 (BioGRID) [PMID 33961781]; RAF1 (IntAct) [PMID 37045861].
TRMT2A interacts with RAMP3 (BioGRID) [PMID 33961781]; RASA1 (IntAct/BioGRID) [PMID 21900206]; RBM33 (BioGRID) [PMID 26186194]; RCC1 (IntAct/BioGRID) [PMID 21900206]; RTN4R (BioGRID) [PMID 33961781]; S100A2 (BioGRID) [PMID 33961781]; SF3A1 (IntAct/BioGRID) [PMID 28514442, 33961781]; SF3A3 (IntAct/BioGRID) [PMID 28514442]; SLURP1 (BioGRID) [PMID 33961781]; SMARCAD1 (IntAct/BioGRID) [PMID 28514442, 33961781]; SMN1 (IntAct/BioGRID) [PMID 21900206]; SMN2 (IntAct/BioGRID) [PMID 21900206]; SMYD2 (IntAct/BioGRID) [PMID 24981860]; SMYD3 (BioGRID) [PMID 26344197]; SNRNP70 (BioGRID) [PMID 29802200]; SSB (IntAct/BioGRID) [PMID 28514442, 33961781, 35271311]; TARBP2 (IntAct/BioGRID) [PMID 28514442, 33961781]; THNSL1 (IntAct/BioGRID) [PMID 28514442, 33961781]; THTPA (BioGRID) [PMID 33961781]; TK1 (IntAct/BioGRID) [PMID 21900206]; TLE5 (IntAct/BioGRID) [PMID 32296183]; TMEM25 (BioGRID) [PMID 33961781]; TNFSF11 (IntAct/BioGRID) [PMID 21900206]; TP53BP1 (IntAct/BioGRID) [PMID 29656893]; TRIM66 (BioGRID) [PMID 31753913].
TRMT2A interacts with TRIM67 (BioGRID) [PMID 36215168]; TTC28 (BioGRID) [PMID 33961781]; TUBB2A (BioGRID) [PMID 33961781]; TUBB4B (BioGRID) [PMID 33961781]; TXNDC2 (BioGRID) [PMID 33961781]; UPK3B (BioGRID) [PMID 33961781]; USP47 (IntAct/BioGRID) [PMID 28514442, 33961781]; VASP (BioGRID) [PMID 33961781]; ZNF837 (IntAct/BioGRID) [PMID 32296183]; ZNG1A (BioGRID) [PMID 33961781]; ZNRD2 (BioGRID) [PMID 33961781]; ZRANB1 (BioGRID) [PMID 35944360].